Relations of Homo sapiens RAP1GAP2 in MSigDB transcription factor motif sets, through Pathway Commons

RAP1GAP2 has its expression controlled by BACH1; ESRRA; JUN; LMO2; TCF3.